ZNF707 (zinc finger protein 707)
Homo sapiens, ChEA3 tissue library, circulatory

Content: genes co-expressed with the factor in samples of this tissue

Co-expressed genes (300):
ZGPAT, PRICKLE3, ADCK5, SLC66A1, YDJC, ATG4B, COMMD5, CXXC1, FBXL6, PPP1R16A, DUS1L, STK11IP, ZNF837, LRRC14, ZNF408, ARHGAP39, SIRT7, TNFSF9, TRAF2, TMEM161A, TMUB1, CCDC137, ZNF787, ZBTB48, ARMC7,
C16orf95, ENKD1, SNAPC4, TMEM11, KPTN, ABHD16B, SNX8, BORCS8-MEF2B, C1orf159, RNF126, ELFN2, ASIC3, KLHL26, C19orf47, DPH1, SLC25A39, LIME1, RHBDL1, FBXL8, AP5Z1, C1QTNF12, KLHL17, DOHH, SCO2, TSEN54,
GLI4, R3HDM4, TMEM86B, PEMT, NHERF1, ZNF517, COMTD1, MRPL38, PIP5KL1, ZNF335, RAB40C, ZNHIT2, PEX14, ADAT3, CLUH, LPAR2, SPATA2L, CEP131, NDUFS8, SURF2, PEX39, SLC39A3, RNF166, MRPL41, FAM229A,
MRPL4, ZNF865, ZFPL1, COL11A2, CSNK1G2, FAM110A, THAP7, SH2B2, C10orf55, RHOT2, ASPSCR1, MFSD12, PRR7, PAQR6, TMEM222, RCE1, TMEM54, CCDC22, RBM42, SELENOO, ACD, CDPF1, DGCR6L, WASH7P, SNORC,
FZR1, MIGA2, FBXO17, CTU2, CFAP410, TEN1, LRFN4, DHX34, RP4-669L17.8, SLC45A1, NUBP2, TP53I13, POLR2E, SSH3, DCXR, EXOSC4, RHBDD2, DNAAF3, NTMT1, GPKOW, TRMT61A, SLC2A8, ABHD14A, ZDHHC12, IKBKG,
PEX16, MRPS26, ADRM1, CCDC183, SPOUT1, MCRIP2, FAM174C, NOC4L, MIIP, UBALD1, IQCC, RELB, POLRMT, HAGHL, MUTYH, GALNS, E4F1, FBF1, PPM1J, SCAND1, SLC52A2, SIRT6, AAMP, NPHP4, CTU1,
KIFC2, DECR2, ATP5F1D, PUSL1, MPV17L2, TSNARE1, OGFOD3, HOXB2, GET4, UCN, SLC66A2, PAXX, BBLN, NSMF, ZNF628, RHBDD3, RUSC1, TRADD, RHOF, DNASE1L2, FRS3, CNIH2, RP5-1187M17.10, MRPL55, NTN5,
ANKRD23, HSPBP1, INPP5J, TRABD, ABHD8, ZNRD2, SOX15, TBC1D25, POP7, MRPS12, ZNF446, ATPAF2, LAMB3, DND1, KRT15, TRIP10, SLC16A5, RELL2, EMC9, HCN3, RPUSD1, PDF, ENDOG, ZFPM1, BSG,
KLF16, REEP6, PYCR3, PELP1, MCAT, KMT5C, CTDP1, PORCN, LRWD1, SYNGR1, GNB1L, KATNB1, DAGLA, LCAT, TIMM17B, QTRT1, ZDHHC18, ZNF653, MGAT5B, AGRN, LRFN1, DNLZ, KIF12, FAAP20, ZNF777,
WDR18, NDOR1, GCAT, CCDC106, FAM131C, CYSRT1, CCDC124, HYAL3, IRF3, IMP4, ZNF696, MAP6D1, PTGES2, PDXP, ARHGAP33, MYG1, H2BC20P, TSR2, SLC4A2, KRI1, MTX1, PEPD, PRPF31, GFER, TSEN34,
PPFIA3, TOP1MT, GPS1, HGS, MRPL12, TENT5B, SLC2A4RG, MYEOV, CYBA, DEF8, BRAT1, LAGE3, ALKBH4, HOXB9, URAHP, TFPT, RASSF7, BCL7B, MOSPD3, SLC9A5, PEX11G, OTUD5, MED29, EXOC3, SH3GL1P3,
DNTTIP1, VAV2, F12, PAM16, RP4-583P15.15, C19orf25, TMEM177, EMC6, PDRG1, NAA80, ZFYVE27, TAF6, GPR137, WRAP73, SPHK2, SMYD5, CLBA1, EPOP, RING1, PGAP3, RBM38, AGTRAP, PIN1, DRC4, GDF1
